regulation of starch metabolic process
Arabidopsis thaliana, Gene Ontology annotations

Any process that modulates the frequency, rate or extent of starch metabolic process.

Identifier: GO:2000904
Synonyms: regulation of starch metabolism
Parent terms: is a regulation of polysaccharide metabolic process
Regulates: regulates starch metabolic process
Child terms with annotated genes: regulation of starch biosynthetic process (17); regulation of starch catabolic process (2)
Aspect: biological process
Evidence codes: IBA biological aspect of ancestor; IMP mutant phenotype

Genes annotated directly (3):
- AT1G64360 (uncharacterized protein): involved in, IMP PMID:27462324
- AT1G42430 (inactive purple acid phosphatase-like protein): involved in, IBA
- AT3G55760 (uncharacterized protein): involved in, IBA

Further genes annotated to more specific terms (18):
AT5G39790 UKL2 UKL3 NTRC AT4G32190 MFP1 UKL5 IDD14 PPa1 AT5G03420 NUDT7 AT1G27070 QQS UKL4 UK/UPRT1 NF-YC4 AVP1 TMAC2
